Organism: Rattus norvegicus
Source: Alliance of Genome Resources disease annotations
Evidence codes: IEA electronic annotation

Associated genes (3):
- Mir155 (microRNA 155): marker via orthology, IEA based on MIR155 (Hsa)
- Uchl1 (ubiquitin C-terminal hydrolase L1): implicated via orthology, IEA based on UCHL1 (Hsa)
- Mtus1 (microtubule associated scaffold protein 1): marker via orthology, IEA based on MTUS1 (Hsa)

Disease: salivary gland adenoid cystic carcinoma
A salivary gland carcinoma that is characterized by a distinctive pattern in which abnormal nests or cords of epithelial cells surround and/or infiltrate ducts or glandular structures within the affected organ. These structures are typically filled with a mucous-like material or contain abnormal fibrous membranes.
Identifier: DOID:4866
Synonyms: adenoid cystic cancer
Parent terms: is a salivary gland carcinoma; is a adenoid cystic carcinoma
